Organism: Homo sapiens
Source: Harmonizome dataset Allen Brain Atlas Prenatal Human Brain Tissue Gene Expression Profiles
Set type: tissue
Association: gene-tissue associations by differential expression of gene across tissues
Measurement: gene expression by microarray

High expression (1644):
RBBP8NL, RASA4CP, GMEB2, A2ML1, OR2D2, NOSTRIN, THAP7, EEF1AKMT3, CRYAA, LINC00687, OR8U1, ABCC4, TBX6, LOC727930, LOXL4, PARS2, DDB1, GMPS, JRK, ZFP64, ZNF691, PPIAL4A, TIFA, THBS2, POFUT4,
FADS1, PPARA, AQP6, ST7L, CSE1L, THAP11, ZNF747, PUS7, SELENOO, SENP2, MMP15, MEPCE, PRKAA1, C1orf226, LINC00515, MRPL17, TRIM27, FAM120C, NUFIP2, ASL, UBOX5, RNPEPL1, PEX19, SLC2A8, CTBP2P5,
LOC646890, GALK1, ATP10D, UBR2, LOC729603, PABPC1L, ZIK1, COG5, POLD3, MDC1, PURB, ZNF395, OR7E5P, FGGY, IGF2BP3, DRG2, CENPN, ORC2, THOC6, MCM6, ILK, POLI, AIF1L, CLMB, TYW3,
RRM1, HERC6, MED20, NRDC, TRMT2A, FAM3A, NOTCH3, MAST4, WDR89, DNMBP, SUOX, CREB5, MIR924HG, NAALADL2, TEX19, PALLD, ZNF410, KNTC1, FBXO32, SFXN5, ARSL, SOX21, CTNNA3, GSTO2, JAM3,
NAPEPLD, POLH, WDHD1, PRIM2, ZNF526, NEIL3, H4C3, TONSL, CT55, ADAM15, H4C2, RNF213, LOC51145, CD72, CST7, ZNF80, RTL10, DONSON, GRAP, MYL6, SLC1A5, KRABD1, SEPTIN11, MPDU1, ZSCAN20,
BRAT1, RPAP2, CKLF, INPPL1, DARS1, NEMP2, PARVA, GEMIN8P4, S100PBP, FUCA2, SUV39H1, NEMP1, FKBP14, MAPK1IP1L, FAM53C, REXO2, SLC39A5, MIR9-3HG, GTF3C3, NEDD4, DPH7, PHLPP1, MLH1, SLC52A3, ANKS6,
RHNO1, AHSA2P, CALHM2, ADGRF3, FBXL7, CRHR2, MTARC1, CALCOCO2, BRCA2, VCPIP1, ZNF83, ZFYVE26, C8orf58, IQCB1, FLOT2, RNF217, PRSS8, BARD1, MSH5, DDX60L, KRTAP19-7, EPHB4, SLC2A4RG, NKX6-3, POGLUT1,
SLC4A8, LOC124685, MYH4, GLI3, ALDH16A1, ACSS3, TEAD2, EP400P1, GSTM5, RLIMP3, RAB32, TP53I13, FKBP10, MCM4, TBCK, ORAI1, GALNT16, GCNT4, KRTAP25-1, CACUL1, PKM, CELSR1, SERTAD3, RPA3, P3H2,
TSEN34, LRP4, MIS18A, ASB3, MKLN1, ATF6, PRELID2, TMC1, TUG1, UQCC3, ATP8B1, HHIPL1, P3H4, DNPEP, RGR, FANCA, ZFX, PGM2, TTC23, F9, VCL, HIF1AN, CAPG, CLN6, TREX1,
EXT2, PLEKHG4, LOX, RBCK1, FAHD2B, TBL1Y, ERAP2, UHRF2, MRE11, ZKSCAN5, CRB2, JPT2, ICE2, TRAPPC6A, CDAN1, COL4A5, TPI1, RLN1, WASHC5, DCAF16, ROCK2, ETFDH, LMF2, IL17RC, PALS1,
SPR, TST, ATXN7, NDUFA6, SMYD4, SCNN1B, PFAS, H3-4, LOC729839, PIF1, CPT1B, ZSWIM9, H4C4, PKD2, TPRA1, RAD54B, NLRP12, PARD3B, COL11A1, TUBGCP5, TAS1R1, MCM8, GPBP1, KCNJ10, BTBD19,
EDARADD, C5, RNF26, SNX8, TCP11, EEPD1, DSN1, E2F6, NUP133, ADCY7, AGO3, GCFC2, DDX18, OAF, KIAA0319L, PMF1, COL9A1, GUCD1, COX7B2, SLF2, FKTN, OASL, LDHC, APEX2, ZNF572,
TBXT, HMSD, TBC1D2B, MAP2K6, PTCD3, ARSJ, POLR1F, KCNN3, HS1BP3, TMEM79, RFC1, TTC38, MCM3, POTEJ, IFRD2, CLCN5, ACOT9, FZD8, LAMB2, UBE2T, FCRL3, LCN15, MGAT4D, SEMA5B, NCAPH2,
PLCE1, RECQL, LONP2, EIF3D, ASAP3, LPIN3, ZCCHC3, CDH23, NKAIN3, RCCD1, PCYT1A, PAICS, MYO1C, RIT1, ACTRT1, BCKDHB, TTYH3, TMEM216, TMEM35B, DUSP10, ITGA2, ADGRV1, FAHD2A, NR2E1, GUCY1B2,
OR4F21, SF1, ELP5, SOX3, PABIR2, GALM, DLGAP1-AS2, PHYKPL, RPA4, RFX5, FANCG, TWSG1, ASXL2, SYCE2, LGALS3, GPR50-AS1, USP37, CHTF18, NHERF1, PSMG3-AS1, TBC1D20, RPUSD1, CWF19L2, SLC38A12, ZNF649,
TRIP10, WWC3, LAG3, AARS2, PDSS2, SORBS1, DHFR2, FBN2, PTK7, ARHGEF40, AASS, AQP5, UNC45A, HMGN2, ANKRD53, LOC100129034, TYRO3, COQ8B, CYFIP1, RRP8, MSH6, CALU, XKR5, WASF2, SEPHS1,
METTL1, POFUT3, TGIF2, PLAT, RPLP0, PBXIP1, TMEM184A, DNAJC1, FERD3L, FILIP1, CHD1L, ZNF416, C7orf33, CHEK2P2, MAPKAPK2, RHPN1-AS1, GP9, HNRNPC, BAHD1, CALD1, TXLNG, FANCD2, ZNF322P1, P2RX4, BCDIN3D,
C2orf72, ATG7, LRP6, MAVS, NUP210, VARS2, IRF9, ADRA1A, SUCLG2, WDR76, INAVA, OR1D5, SMC2, TEDC2, FBXO17, NFE2L2, ZNF773, MIS12, ZNF740, SPARC, THSD4, LDLR, FAN1, ATP9B, PLVAP,
TMEM223, GANAB, SLC33A1, ACOT11, STRN, SLC35B2, INSL5, CPSF2, ZFP36L1, FANCI, ERMP1, PRAG1, LTA, RFFL, DSG2, PDLIM7, LOC402644, GP1BA, PDK4, NCAM1, BAGE3, RECQL4, RACGAP1, MTBP, DHX40,
UGGT2, PHIP, ZNF805, NOTCH4, MOB3A, SPICE1, MASTL, COL4A6, SLC31A2, SCRN1, PDGFD, NANP, ADAM17, CDC14A, LDLRAP1, NFKB1, ACO1, GRAMD1C, NHLRC3, ABCB11, BRCA1, ZC3HAV1, METTL27, PHF19, CTSF,
EIF5A2, MTMR11, TCEAL9, SUPT16H, LPAR3, MAT2A, DEPDC4, EPM2A, XPO4, KHNYN, PNP, SEPHS1P4, NRF1, LIPG, HNRNPUL2, HSPA14, MARVELD1, STAP1, SGK3, INHBB, OGFOD2, TRANK1, SDC4, ABCB6, LRR1,
ARID5A, FAM111B, DHRSX, HELQ, AK2, LBR, CHEK1, TRAIP, MGC72080, GULP1, NUP107, MTTP, ADAM21, LFNG, SRY, ACKR4, APOBEC2, FAM184B, ALG8, BUD13, SARS2, NAP1L1, DTX2, CRACR2A, TYMSOS,
GK3, SP1, FLNA, GCAT, SUV39H2, TMPRSS9, TMUB2, RMDN1, ANXA6, ATP6V0A2, GMCL2, ITGA2B, WDR35, GET4, LRCH3, TMEM132B, CRYL1, FCN1, TAGLN2, TNPO2, HADH, GSTM2P1, VKORC1, CEP55, PFKFB3,
ZIM2, ATG4D, OR52A1, INTS14, PLCH1, LDHA, NEK9, CIAO3, PPCDC, CNTFR, KIF1B, DVL2, RPLP0P2, DAPK2, EFNA4, ELP6, TFCP2, ZNF266, RPP30, UNC13D, NHSL2, INSIG1, RAB3GAP2, THUMPD2, STARD7,
CREB3L2, YOD1, RAB8B, HIBCH, WSCD1, FAM199X, TAS2R10, ABTB2, URB2, POC1A, EME1, ZNF576, CNGA3, WAPL, DHFR, FANCB, LOC643085, HAUS5, ALDH6A1, POLE2, ACTN4, FRS2, ZBED5, NEDD1, ZNF22,
LSM3, LRRC37BP1, PDK1, MAN2A2, COA1, LRP10, BTN1A1, CDCA5, PCP2, KLHL21, PCDHA13, RBMS2, TMEM87A, HSPB1, SWAP70, RNA28S5, FDXACB1, F2RL2, PPM1K, TOB2P1, AXL, RFXANK, CEP250, HES1, TRIM45,
VPS54, HPDL, DHRS4, TVP23A, EMC6, STOM, LOC399815, PICSAR, UNC119B, PIGN, ARHGEF1, RRAGC, PPP1R35, CDCA2, LIPT2, RNASEH2C, STKLD1, PAFAH1B1, SYNPO2L, ISG20, PNPT1, SMCR8, HJV, MZB1, AASDH,
CD274, NOP9, PLA2G3, NOTCH1, TJAP1, ICMT, TULP3, BAK1, LPAR4, CCNY, MYORG, DHRS4L1, NIF3L1, CSTF1, STON1, SKA1, FYCO1, NOTCH2, SALL1, PLIN5, HACL2, ABL1, TNFAIP8, IFI6, ETV6,
SFT2D2, NAALADL1, MMS22L, TIMM10B, REEP4, AQP8, CC2D2A, EFCAB14, CDK5R1, NEDD4L, PRDM16, AGTRAP, OR2A9P, WDR24, XPO7, FNDC3A, FHOD3, YIPF2, DYNC2I2, ZXDB, PRR11, IGF2BP2, CDNF, ASAH2, RPA2,
ETV5, MSRB3, IQGAP2, PXDN, NKG7, PIR, CDC23, BCL2L13, MXD3, DUOX1, SLC1A3, ACADVL, ZSCAN29, CPSF1, TTYH2, KLF9, MOCOS, PERM1, CD58, SMAD3, C11orf40, VWA8, FUT8, RANBP10, SIVA1,
EIF2D, TMEM253, LAMA3, TAP1, BCL2L12, FUOM, RAB27A, PLEKHA7, HOPX, EMG1, PPM1D, SPMIP2, KDELR3, SETBP1, GPC4, PRRC2A, PROSER2, PRKD1, RLN2, CCDC93, DMRTA2, SPRYD4, RCC1, FEM1B, TRMT61A,
MCL1, ERF, MEX3C, ERBB2, ZNF256, ATAD3A, RPL22L1, CDIN1, MRPS17, UBE2NL, RBBP8, MTMR8, ALX4, H2AZ1, ZNF862, HSD17B4, NSMCE4A, SLC44A2, SPMIP3, GPR108, SAP30L, SNTB2, TMEM196, RBL1, FARS2,
RHOC, ADAM10, PLAUR, STON1-GTF2A1L, ST8SIA1, ING5, ZNF445, ARHGAP17, SLCO4C1, SFRP1, DPH3P1, STT3A, CDO1, PXN, COLGALT1, POLD1, CNPY4, ERI2, SSU72L6, SPNS3, SYT11, KCNMB3, C11orf68, CAPN13, NUDT9P1,
ACTN1, ZDHHC15, NUAK2, ARHGEF5, BMP2K, PRSS27, KLHL27, OR7G1, CNMD, RAD23B, ORC6, ZNF17, CKS1BP6, FIGN, GATAD1, ERICH4, PTPRQ, BLM, PRSS21, CHAF1B, P2RX1, DERL3, ZSCAN4, C19orf48P, AEN,
DAG1, STK39, ALDH7A1, GK5, SREBF1, MEGF10, LIN9, SLC25A18, NEUROD4, KRTAP13-2, OBSL1, CNTLN, ORC3, NUP214, PDLIM2, GALC, BLOC1S1, MOXD1, SIM1, RASSF3, CTNNAL1, GLT8D1, SOX9-AS1, STIL, DPEP1,
HERC4, TPI1P2, C9orf57, INTU, DHCR24, STX19, HNRNPM, SPECC1L, LOC400756, NAP1L4, LOC100287825, CEP164, ABCC9, ARSH, TEAD3, DDIAS, TEAD1, CYP4F35P, WWC2, HCG27, CENPK, RAD51C, FCF1, OPLAH, TMEM132D,
GPC1, DRD2, PCGF5, NACC2, PYCR3, TRIOBP, PEX7, TBC1D22B, DHRS3, ADAMTS6, TICRR, TBC1D27P, TMEM9, CHEK2, TUBD1, SCNN1D, DHODH, CNN3, MAPK1, TUBGCP6, SYTL4, POT1, MYBL1, HABP2, GSTZ1,
E2F5, MIEF1, RBBP4, TGDS, FHOD1, MCM2, RCE1, GLDC, CCDC88B, RHOT2, C9orf153, PLAG1, ZNF502, LOC100289290, ACP6, BOLA2, IQGAP1, EEF2K, LIG1, CRTAP, CLEC4A, ZW10, SNX13, HAAO, NCAPG,
TK1, TNFRSF1A, TRAF3IP2-AS1, SCAF11, NUP155, PIGV, WBP4, PRINS, HLA-K, FAM53B, ZMAT1, CCDC25, AMT, MBNL2, NSFP1, SEMA5A, PRKCQ-AS1, DNAJC27, TKFC, NR1H2, SBNO2, ARSD, DTL, ASPH, IPPK,
ANKFN1, RMP64, WRAP73, CATSPER3, BOC, HHIPL2, GINS2, CAT, ANXA7, CYP2B6, MIR9-1HG, TEX30, EBLN2, CMTM3, PSD4, RMI1, CA12, GPR171, ZNF251, LAMA4, DDAH1, NUP37, FGFR3, EMP2, MBD2,
LRTM3, LY6S-AS1, PARGP1, SERPINB7, ABCB8, HMGA2, LRRC70, RRM2, KMT2D, MAN2C1, ZNF484, NRG1, BORA, LOC100128922, PEA15, RDM1, ARAP3, TTC19, AREL1, QPRT, POLG, SUZ12, SERPINH1, SLC49A4, GAS2,
SH3RF1, ZNF687, TSPAN6, PRSS42P, MYO10, SNRNP200, AGA, TCTN3, BET1L, FOXN4, ZNF200, PSKH1, SGCD, MND1, POLA1, SLC13A2, OMA1, ZNF367, CATSPER2P1, SFT2D3, CTSLP6, RDH14, MYO9B, KIF18B, CHST3,
FMR1, ZNF530, KLF3, KPNA2, NBPF22P, WDR86-AS1, ABHD15, NR2F6, DTYMK, STOX2, MANSC4, PLIN3, TLR10, APH1B, PPP1R13L, FGFR2, ZNF816, GCN1, SERTAD1, NR1H3, LINC02913, ITGB5, LILRA4, TLK1, HLCS,
CNTRL, PGM1, CFAP47, H3C12, MOS, HEATR5A, ICAM3, MCM5, CYBRD1, PYY, PRPS1L1, PHTF1, RLF, MCMDC2, MNX1, IMPACT, GDF6, PHETA1, BEND3, ADPGK, SMIM3, HSDL2, LOC341378, PGK2, HDAC6,
PPIF, GTF2IRD2P1, TMEM141, EEF1DP3, PDLIM5, RARRES1, AGFG1, ARAP2, OR8B3, LVRN, GLIPR2, KIAA0586, TXNRD3, PRKD3, ZNF784, GPR180, MFGE8, STX10, LOC649330, WDR90, PTRH2, NUDT22, PLEKHJ1, NEK3, HOXC12,
C16orf86, H3C7, ZNF417, AKR7L, NUDCD2, ILDR1, SOX9, CKS2, SMO, CFAP300, SNTA1, RAX2, MUC1, VRK2, PHLDB2, EAF2, BTG2, PTPN13, PAM, ABHD4, SMU1, EXOSC8, E2F7, BTN2A3P, FASTKD2,
RPS7, IRAK3, CDT1, GYS1, CCN1, CDK6, MTA3, NADK, MGMT, RFC5, ALG1L1P, ZSCAN10, TNFRSF25, AJUBA, LMNB2, LXN, RNFT2, PJVK, TMEM129, SOX1, H4C8, USPL1, MSH2, LRRC17, DDB2,
NLRX1, G6PC1, UTP20, LTBP4, FOXM1, WDR36, S1PR1, PDLIM4, LTK, LINC00661, ORC1, KIF15, RBMX, UBE2DNL, FGFBP3, STAG2, NFATC3, KIF4A, KIAA1328, ZNF804B, SERF2, THYN1, CLIC1, PARP4, ZC3H10,
KIF22, E2F2, ENTR1, ENO1, L3HYPDH, RCC1L, MDM2, NMRK2, SLC12A4, GSTO1, HLA-DPB1, FCSK, UGP2, VPREB1, DYNC2H1, BST1, CARINH, SAPCD1, KLF15, ZNF394, NAA80, PHF10, PACSIN3, ATOH8, ANKK1,
STK3, TMTC3, METTL25, PARG, MYBL2, GMNN, KNL1, TMEM39A, XRN1, LIMD1, FAM95C, TMEM254, SLC35A4, AHCY, GNGT2, IFI35, IKBKB, GLYCTK, NLRP5, RTCB, SLC2A10, MRPL47, IFI44L, SLC47A1, MUS81,
SEMA6C, MPDZ, LOC392352, RIPK1, ADA, RIN2, PRDX4, CTH, GPBP1L1, CDC25A, PCDHGA12, MLH3, DFFB, NUS1, TLR3, ALPK2, IFI27L2, NEK6, PKMYT1, MIR663AHG, CEP43, SPATA24, FBXO43, SNX5, ZNF384,
PCOTH, CLDN22, EEF1D, EXO1, LINC00305, CLVS2, EXOC6B, OTOS, RHOJ, IL33, ABCD3, TNFRSF12A, RHD, DIAPH3, GNG11, PRLH, ASAP2, UFL1, OR1S2, PALB2, ACSF2, C22orf39, SLC2A4, LOC100131582, RBP7,
GLO1, PPIE, FOXD4, FSTL3, DIPK1C, MEA1, GDE1, DRAM2, CFAP141, CASQ1, PGAP3, PAN3, LHX2, ANKRD16, GFRA3, LRRC75B, PRKACA, MCM9, EIF3J-DT, CHLSN, PLEKHO2, N4BP2L1, COMMD4, PON2, TRIM24,
PLAGL2, AAMDC, XRCC2, NCAPG2, TSPO2, TEP1, ACY1, RFT1, NUDT7, TRIP6, MYO1A, USP9X, COL5A1, PROM1, PRMT3, KIAA1217, FABP5, TRIM21, NME4, HACL1, YY2, LAMA1, SLC39A11, SLC9A3-OT1, APLN,
KRTAP5-2, MARCHF6, QSER1, LOC100132831, TPP1, DDX1, HDGF, MIR1915HG, GEMIN4, RAI1, GDF5, WDR62, LOC390705, ABHD5, TTYH1, PIGO, GSTM1, TBL1X, PAX6, MYB, FAF2, IGSF9, KRT17P5, C1orf174, GLB1,
NUP205, GADD45GIP1, ZNF398, WASHC4, MSRB1, CYP2F1, LAMA5, FAM13A, SLC26A7, MTREX, PI4K2B, SCYL3, FAM227B, PTPRM, SLC30A6, DCAF13P3, ECI1, TRAF5, DUBR, EVI5, ESCO2, ZC3H12D, FOXJ1, LOC100289143, H2AB2,
NNMT, CDC6, STK35, SNX33, SLC9B1, CALR, SOWAHB, IPO13, THOC3, TMEM116, DENND2B, THAP7-AS1, PLPP3, ARHGEF39, FAM47B, BTRC, MIER3, MTHFD2L, WHAMM, KIF23, PARP9, VPS36, IFT43, CIMIP2A, METAP1D,
ANKHD1, ZNF845, TMEM54, MYO7A, SERPINA10, GLI2, JMJD4, AMY1B, IFI44, ERAP1, AKR7A2, LRRC42, TKTL1, ACAA2, IQGAP3, ESPL1, MOSPD2, GEN1, PAXIP1, OVOL3, CUL4A, ZNF775, FNDC3B, OR7E156P, VSIG10,
MORC4, ELF4, NRARP, SLC6A3, CMTM6, HSPBAP1, ZFP36L2, TMEM181, YAP1, GABPA, UNC5CL, AEBP1, CYBA, ERCC6L, TRIM56, HCAR1, HSD3B7, CTSV, USP40, CABCOCO1, PCYT2, UTP15, PLIN2, METTL18, TYSND1,
TMEM14EP, ZNF664, MAGT1, PPT1, NR2C1, MTARC2, ZNF2, LEP, KLC4, OR2AG1, PYCR1, KCNH7, ESR1, CYREN, MDFI, CEP70, LOC388849, C1QTNF6, NIT2, TIMP1, TMEM33, GLYATL3, KDM3A, ZNF667, CBX2,
CRTC2, UHRF1, STOX1, CKAP2L, PTPRCAP, PRPF38A, MAPK7, GOLPH3L, MCUB, PKN2, LPXN, SPATA13, ANP32A-IT1, SPPL2B, RBPMS2, TXNDC12, C2orf76, C21orf58, DLGAP5, TNFSF14, UROD, PIK3CB, P4HA1, USP39, TBX2,
MBOAT1, PKN3, FBXO8, GZMH, PPAT, ADK, SLC37A4, MMP28, DEPDC1, SRRM2, WEE1, CATIP, GAB1, STK17A, DNA2, HNRNPL, SCHIP1, ZSCAN25, FOXK1, BPIFA1, ZBTB1, ECHDC2, FANCM, E2F8, DOCK1,
CIAO1, CANX, TCEA1, OPN3, XKRY, USP38, OR51G2, HIPK1, PKP3, TFAP2C, VSIG2, NDUFAF7, ITGA6, CSHL1, TLCD3A, CCDC71, TPTE2P6, PTN, ATG9A, HCCS, SRSF6, ADGRL4, NFKB2, AGBL1, EMP3,
PUDP, CEPT1, LOC646938, SLC7A3, MBD3L3, OR6V1, RBP2, HMBOX1, SZRD1, ZBTB35, VPS13B, CTNS, KDELR2, MEP1A, CHRAC1, ALG1, CD3G, SIL1, DPH6, PKDCC, NAXE, WNT16, NSUN7, SH3BP1, BPNT1,
HAX1, VN1R5, GPX8, FAM111A, NBAS, CD99P1, ACVR2B, LARP7, RAB36, API5, ZKSCAN8P1, BAZ2A, ISCA2, VMA21, C1R, TNFRSF18, DYNAP, RAB31, KCNRG, CCDC88C, ELFN1, RANBP17, FAM107A, MFNG, TTC17,
TUBGCP3, KCTD15, GPSM2, MALT1, MAT2B, PHYHD1, PAXIP1-DT, STK17B, KIF11, TFRC, MOB3B, RBM43, RP2, HLA-A, NUP43, MTFP1, ATP7B, GATM, SYPL1

Gene set: VZ in midlateral temporal cortex
